# TCFL5 (transcription factor like 5)

Organism: Homo sapiens
Source: ChEA3 tissue library, retina
Content: genes co-expressed with the factor in samples of this tissue

Co-expressed genes (300):
LENG9 EIF2S3 PRPS2 HMG20B MCAT OGFR CYB5B APEX2 CTC-429P9.4 ACSF2 GEMIN4 STX10 RP11-810P12.1 STK26 UBL4A MRM3 RHOG ZG16B PIM3 ZXDB YAP1 ACADVL DUSP9 MFSD12 PSMA7
IMPA2 GCDH MAGEB17 ZNF324B TEKTIP1 STUM MCRIP2P1 SLC7A5P2 MYO1E TMEM238 RBBP7 TNFSF9 HOXC13 KAZALD1 AVPI1 PGAP2 PCSK9 PRSS21 PAGE1 ABCB7 RPS24P17 MID1IP1 MAGEB2 TTLL12 HOXA11
OXCT1 C19orf33 PKP3 HOXC10 RP11-470B22.1 KCNK15 C11orf86 MISP CT83 BST2 HOXA13 RAB5IF ALPI ALPP CPS1 AC087762.1 ALPG PSCA HOXC11 HOXA10-HOXA9 MRPS35P3 AKAP8P1 PTGES GLA MYC
RP11-313M3.1 FOXN1 MRM1 PPAN RP11-599B13.9 GMEB2 RP3-406C18.1 S100P ZFHX3 CTC-295J13.3 DNPH1 RAP2CP1 SLX1A MRPS26 MAGEA3 HOXA10 GUSB OSBPL5 MSLN POU2AF2 CARD10 TCEAL1 MAGEB6 ERMP1 LY6K
PSMG1 GCHFR EOLA2 SRMS AC006130.4 TSEN34 PNKDP1 EIF4H PTMAP4 CCN5 RP11-748H22.1 MYPN ART1 CHMP2B RP11-762N20.1 SPINK6 TLX3 RP11-471M2.4 SLC12A3 MAGEA9 ZBTB45P2 PON2 RP11-736N17.9 RPL18P13 SLC39A1
PACSIN3 CD70 MRPL36 DDX28 CTD-2139B15.1 IGFL1P1 EPPK1 PRDX4 TPT1P12 NPY4R2 NKX2-8 MRGBP CDYL2 MAGEA6 AC092570.1 RP1-4G17.5 HNRNPA1P33 IGHV1OR15-4 RP11-361C13.1 EXOC3 HOXA6 CENPB EIF1P4 AC009133.22 TMEM106C
CAPG SLC25A24P1 RRP1 TST QPCTL COL4A5 MTND3P1 HAUS7 PDHA1 GATA2 RAB9A PLEKHF1 RRM1 NDUFC2 DNMT3L DYNC2I2 RP11-144G6.13 IFRD2 RP1-169K13.3 IMP3 S100A4 LAGE3 EPHB4 BCAT2 TESC
AIFM1 TMEM161A CD24P2 C8orf33 MRPS24 PRTN3 GOLPH3 SNHG32 PLAAT3 RP11-666O2.4 CFD ARRDC2 TRAP1 HTATIP2 ITPA SLX9 HOXC6 CLDN7 RP11-775A1.2 TAFAZZIN HSD17B10 NXT1 IFI30 PRAC2 GDA
CITED4 TSR1 ASS1P1 MTCP1 ZNF622 COQ9 SCO2 ECEL1P1 MRPL17 PHB1 SMARCD2 PSMD7 RP11-460N20.3 TMEM187 SLC25A5 SCCPDH JTB H2AJ DUS2 TMEM14C PMPCA CTU1 HOXC5 MSLNL H2AC19
CH17-38B12.4 RP11-145E5.5 MRI1 PLEKHH3 CH507-9B2.2 METTL23 CTSL C19orf48P CIAO2A MRPL24 UTP18 PDCD2L BABAM1 PES1 STAT5A SNRPCP5 MAGEA12 LSM4 PRR23A TIMM8A NDUFV2P1 SAPCD2P3 SLC35A2 NR2C2AP UNC45A
H3C9P LGALS9B RP1-142F18.2 TMED1 SSU72P6 PRR34 NTMT1 PSMD4 TFRC ENPP7 EXOSC5 RPL8 EBP RRP7A BIK TSSK6 KDM5C GJB3 FARSA ANXA2R NPY4R FTSJ1 ANXA8 GPX1 BLVRB
SLC16A3 BOLA2 MAGT1 POLD1 RHOD NKX2-3 RHOV PDCD6 TLCD3A RPA1 MRPS34 PRRG2 PET117 TRPC4AP TLCD1 TSPAN12 BCL2L12 POLR3E CHAD EPS8L2 SPIN2B ZGPAT RPS21 ASB9 MRPL23
